GO term: primitive hemopoiesis
Species: Homo sapiens
Database: Gene Ontology annotations
Description: A first transient wave of blood cell production that, in vertebrates, gives rise to erythrocytes (red blood cells) and myeloid cells.
Identifier: GO:0060215
Synonyms: primitive haematopoiesis; primitive haemopoiesis
Parent terms: is a embryonic hemopoiesis
Child terms with annotated genes: primitive erythrocyte differentiation (2)
Aspect: biological process
Evidence codes: ISS sequence or structural similarity

Genes annotated directly (2):
- THOC5 (THO complex subunit 5): involved in, ISS
- HSCB (HscB mitochondrial iron-sulfur cluster cochaperone): involved in, ISS

Further genes annotated to more specific terms (1):
VEGFA
